Organism: Homo sapiens
Source: GeneSigDB
Tissue: Stem Cell
Study organism: Human
Platform: RT-PCR
Source paper: PMID 19802007, Table21

Genes (17):
- INHBA (inhibin subunit beta A)
- IL1B (interleukin 1 beta)
- TNFSF4 (TNF superfamily member 4)
- IFNG (interferon gamma)
- CXCL8 (C-X-C motif chemokine ligand 8)
- BMP7 (bone morphogenetic protein 7)
- GDF5 (growth differentiation factor 5)
- CSF1 (colony stimulating factor 1)
- IL20 (interleukin 20)
- IL1A (interleukin 1 alpha)
- TGFA (transforming growth factor alpha)
- TNF (tumor necrosis factor)
- TNFSF10 (TNF superfamily member 10)
- IL7 (interleukin 7)
- AC073072.5
- IL36G (interleukin 36 gamma)
- NODAL (nodal growth differentiation factor)

Signature: StemCell_Novakova10_21genes
Table 2. List of cytokines with transcripts upregulated by 10??m BrdU+DMA Abbreviations: BrdU  5-bromo-2?-deoxyuridine; DMA  distamycin A; Fold ind. fold induction of the transcript  relative to control.
